GO term: oligosaccharide metabolic process
Species: Candida parapsilosis CDC317
Database: Gene Ontology annotations
Description: The chemical reactions and pathways involving oligosaccharides, molecules with between two and (about) 20 monosaccharide residues connected by glycosidic linkages.
Identifier: GO:0009311
Synonyms: oligosaccharide metabolism
Parent terms: is a carbohydrate metabolic process
Child terms with annotated genes: disaccharide metabolic process (4); oligosaccharide biosynthetic process (1); oligosaccharide catabolic process (1)
Aspect: biological process
Evidence codes: IEA electronic annotation

Genes annotated directly (2):
- CPAR2_103400 (uncharacterized protein): acts upstream of or within, IEA
- CWH41 (Cwh41p): acts upstream of or within, IEA

Further genes annotated to more specific terms (4):
- ATC1 (alpha,alpha-trehalase)
- NTC1
- TPS1 (alpha,alpha-trehalose-phosphate synthase (UDP-forming) TPS1)
- TPS2 (trehalose-phosphatase)
